Organism: Gallus gallus
Source: Gene Ontology annotations
Aspect: biological process
Evidence codes: IBA biological aspect of ancestor; IEA electronic annotation; ISS sequence or structural similarity

Genes annotated directly (2):
- CTC1 (CTS telomere maintenance complex component 1): involved in, IBA
- DNA2: involved in, IEA; ISS

Genes annotated directly: involved in, IEA (11):
ATAD5, BAZ1A, BRPF3, CDT1, EGFR, EREG, FAF1, GLI1, PCNA, SMARCA5, STN1

Further genes annotated to more specific terms (7):
- ATRX (ATRX, chromatin remodeler)
- DBF4 (DBF4 zinc finger)
- DBF4B (DBF4 zinc finger B)
- E2F7 (E2F transcription factor 7)
- E2F8 (E2F transcription factor 8)
- ENDOG (endonuclease G)
- INO80 (INO80 complex subunit)

GO term: positive regulation of DNA replication
Any process that activates or increases the frequency, rate or extent of DNA replication.
Identifier: GO:0045740
Synonyms: up regulation of DNA replication; up-regulation of DNA replication; upregulation of DNA replication
Parent terms: is a regulation of DNA replication; is a positive regulation of DNA metabolic process
Regulates: positively regulates DNA replication
Child terms with annotated genes: positive regulation of DNA-templated DNA replication (7)
